# DG(18:4(6Z,9Z,12Z,15Z)/22:4(7Z,10Z,13Z,16Z)/0:0)

Organism: Homo sapiens
Source: Harmonizome dataset HMDB Metabolites of Enzymes
Set type: metabolite
Association: protein-metabolite associations by manual literature curation
Measurement: association by literature curation

Genes (120):
- CDC42BPG (CDC42 binding protein kinase gamma)
- PLEKHM1 (pleckstrin homology and RUN domain containing M1)
- RACGAP1 (Rac GTPase activating protein 1)
- DGKZ (diacylglycerol kinase zeta)
- SGMS1 (sphingomyelin synthase 1)
- PLCB2 (phospholipase C beta 2)
- PLPP3 (phospholipid phosphatase 3)
- PRKD3 (protein kinase D3)
- MYO9B (myosin IXB)
- PRKCA (protein kinase C alpha)
- PRKCH (protein kinase C eta)
- CHPT1 (choline phosphotransferase 1)
- PRKD1 (protein kinase D1)
- PLCG2 (phospholipase C gamma 2)
- PLEKHM1P1 (pleckstrin homology and RUN domain containing M1 pseudogene 1)
- RASGRP1 (RAS guanyl releasing protein 1)
- DGAT2L6 (diacylglycerol O-acyltransferase 2 like 6)
- DGKG (diacylglycerol kinase gamma)
- PRKCZ (protein kinase C zeta)
- RASGRP4 (RAS guanyl releasing protein 4)
- CDIPT (CDP-diacylglycerol--inositol 3-phosphatidyltransferase)
- AWAT2 (acyl-CoA wax alcohol acyltransferase 2)
- CDS2 (CDP-diacylglycerol synthase 2)
- SGMS2 (sphingomyelin synthase 2)
- PLCD4 (phospholipase C delta 4)
- DGAT2 (diacylglycerol O-acyltransferase 2)
- PLCG1 (phospholipase C gamma 1)
- LIPG (lipase G, endothelial type)
- PRKD2 (protein kinase D2)
- MOGAT2 (monoacylglycerol O-acyltransferase 2)
- PNPLA2 (patatin like domain 2, triacylglycerol lipase)
- RASSF1 (Ras association domain family member 1)
- DGKH (diacylglycerol kinase eta)
- LIPC (lipase C, hepatic type)
- DEF8 (differentially expressed in FDCP 8 homolog)
- VAV2 (vav guanine nucleotide exchange factor 2)
- MYO9A (myosin IXA)
- PRKCE (protein kinase C epsilon)
- DAGLA (diacylglycerol lipase alpha)
- PITPNM1 (phosphatidylinositol transfer protein membrane associated 1)
- CHN2 (chimerin 2)
- PNLIPRP2 (pancreatic lipase related protein 2 (gene/pseudogene))
- DGKQ (diacylglycerol kinase theta)
- CDS1 (CDP-diacylglycerol synthase 1)
- PRKCQ (protein kinase C theta)
- ROCK1 (Rho associated coiled-coil containing protein kinase 1)
- DGKD (diacylglycerol kinase delta)
- CDC42BPA (CDC42 binding protein kinase alpha)
- CDC42BPB (CDC42 binding protein kinase beta)
- UNC13C (unc-13 homolog C)
- STAC2 (SH3 and cysteine rich domain 2)
- CHN1 (chimerin 1)
- BRAF (B-Raf proto-oncogene, serine/threonine kinase)
- PLCD3 (phospholipase C delta 3)
- CIT (citron rho-interacting serine/threonine kinase)
- LIPE (lipase E, hormone sensitive type)
- PRKCI (protein kinase C iota)
- KSR1 (kinase suppressor of ras 1)
- ARAF (A-Raf proto-oncogene, serine/threonine kinase)
- SNTG1 (syntrophin gamma 1)
- AGK (acylglycerol kinase)
- ARHGAP45 (Rho GTPase activating protein 45)
- DGAT1 (diacylglycerol O-acyltransferase 1)
- PNLIPRP3 (pancreatic lipase related protein 3)
- PLCH2 (phospholipase C eta 2)
- PLCB4 (phospholipase C beta 4)
- DGKK (diacylglycerol kinase kappa)
- RASGRP2 (RAS guanyl releasing protein 2)
- TRPC6 (transient receptor potential cation channel subfamily C member 6)
- GAL3ST1 (galactose-3-O-sulfotransferase 1)
- AWAT1 (acyl-CoA wax alcohol acyltransferase 1)
- VAV3 (vav guanine nucleotide exchange factor 3)
- RAPGEF2 (Rap guanine nucleotide exchange factor 2)
- RAF1 (Raf-1 proto-oncogene, serine/threonine kinase)
- ARHGEF2 (Rho/Rac guanine nucleotide exchange factor 2)
- ROCK2 (Rho associated coiled-coil containing protein kinase 2)
- PLCD1 (phospholipase C delta 1)
- PLCZ1 (phospholipase C zeta 1)
- DAGLB (diacylglycerol lipase beta)
- RASSF5 (Ras association domain family member 5)
- PLCB3 (phospholipase C beta 3)
- PLCE1 (phospholipase C epsilon 1)
- UNC13B (unc-13 homolog B)
- PRKCD (protein kinase C delta)
- PNLIP (pancreatic lipase)
- TRPC7 (transient receptor potential cation channel subfamily C member 7)
- CEL (carboxyl ester lipase)
- KSR2 (kinase suppressor of ras 2)
- PNPLA4 (patatin like domain 4, phospholipase and triacylglycerol lipase)
- PRKCB (protein kinase C beta)
- DGKE (diacylglycerol kinase epsilon)
- PLCH1 (phospholipase C eta 1)
- PGS1 (phosphatidylglycerophosphate synthase 1)
- TRPC3 (transient receptor potential cation channel subfamily C member 3)
- RASGRP3 (RAS guanyl releasing protein 3)
- GMIP (GEM interacting protein)
- PNLIPRP1 (pancreatic lipase related protein 1)
- UNC13A (unc-13 homolog A)
- DGKI (diacylglycerol kinase iota)
- STAC3 (SH3 and cysteine rich domain 3)
- AKAP13 (A-kinase anchoring protein 13)
- PLCB1 (phospholipase C beta 1)
- DGKA (diacylglycerol kinase alpha)
- PLPP2 (phospholipid phosphatase 2)
- LPL (lipoprotein lipase)
- MOGAT1 (monoacylglycerol O-acyltransferase 1)
- PNPLA3 (patatin like domain 3, 1-acylglycerol-3-phosphate O-acyltransferase)
- ARHGEF28 (Rho guanine nucleotide exchange factor 28)
- LIPF (lipase F, gastric type)
- ARHGAP29 (Rho GTPase activating protein 29)
- VAV1 (vav guanine nucleotide exchange factor 1)
- MOGAT3 (monoacylglycerol O-acyltransferase 3)
- STAC (SH3 and cysteine rich domain)
- TNS2 (tensin 2)
- PLEKHM3 (pleckstrin homology domain containing M3)
- PDZD8 (PDZ domain containing 8)
- PLPP1 (phospholipid phosphatase 1)
- PRKCG (protein kinase C gamma)
- DGKB (diacylglycerol kinase beta)
- PCYT1A (phosphate cytidylyltransferase 1A, choline)

Link: http://www.hmdb.ca/metabolites/HMDB07350
